Organism: Mus musculus
Source: Alliance of Genome Resources curated wild-type expression
Aspect: anatomical structure
Further genes annotated only to more specific terms: 3774

Genes expressed here (9):
- Sox10 (SRY (sex determining region Y)-box 10): (TS17, knock-in reporter) PMID:11156606
- Itga4 (integrin alpha 4): (TS15, immunohistochemistry) PMID:7526952; (TS21, immunohistochemistry) PMID:7526952
- Avil (advillin): (TS28, RNA in situ) PMID:18160648
- Nefm (neurofilament, medium polypeptide): (TS20, immunohistochemistry) PMID:9331345; (TS17, immunohistochemistry) PMID:17490632
- Cyp17a1 (cytochrome P450, family 17, subfamily a, polypeptide 1): (TS26, immunohistochemistry) PMID:7588260
- Egr2 (early growth response 2): (TS23, immunohistochemistry) PMID:9671659
- Kcna1 (potassium voltage-gated channel, shaker-related subfamily, member 1): (TS23, immunohistochemistry) PMID:9671659
- Stx12 (syntaxin 12): (TS20, immunohistochemistry) PMID:12172780; (TS23, immunohistochemistry) PMID:12172780; 1 more
- Snca (synuclein, alpha): (TS20, immunohistochemistry) PMID:19885730

Structure: sensory ganglion
Identifier: EMAPA:36596
Parent terms: is a ganglion
Child terms with annotated genes: spinal ganglion (3783)
